Organism: Homo sapiens
Source: miEAA, miRWalk GO mature

microRNAs (21):
hsa-let-7b-5p hsa-let-7c-5p hsa-miR-1229-3p hsa-miR-124-3p hsa-miR-128-3p hsa-miR-130b-3p hsa-miR-16-5p hsa-miR-188-5p hsa-miR-192-5p hsa-miR-197-3p hsa-miR-23b-3p hsa-miR-26b-5p hsa-miR-320a-3p hsa-miR-335-5p hsa-miR-376a-3p hsa-miR-376a-5p hsa-miR-423-5p hsa-miR-484 hsa-miR-615-3p hsa-miR-935 hsa-miR-98-5p

microRNA set: GO0015711 organic anion transport
